Organism: Homo sapiens
Source: Enrichr library BioPlex 2017
Set type: proteins that physically interact with the named protein or belong to its complex
Resource: http://bioplex.hms.harvard.edu/

Genes (13):
SRGAP2, PML, STIP1, SPEN, BORCS5, SIKE1, BLOC1S2, MTM1, ZBTB33, KXD1, DTNBP1, CCDC92, SNAPIN

Gene list: TRIML2
